GO Biological Process Annotations 2023
Organism: Homo sapiens
Source: Harmonizome
curated annotations of genes with biological processes

GEMIN2, NCBP1, NUCKS1 (regulation of RNA binding)
DKC1, PARN (box H/ACA RNA processing; Any process involved in the conversion of a primary box H/ACA type small nucleolar RNA (snoRNA) transcript into a mature box H/ACA snoRNA. (Gene Ontology, GO_0034964))
CMTR1, CMTR2 (cap mRNA methylation; Methylation of the 2'-O-ribose of the first or second transcribed nucleotide of a 5'-capped mRNA. (Gene Ontology, GO_0036451))
KIF19 (cytoplasmic microtubule depolymerization; The removal of tubulin heterodimers from one or both ends of a cytoplasmic microtubule. (Gene Ontology, GO_0010938))
AFF2, DYRK3, SRPK2, USP50 (nuclear speck organization; A process that is carried out at the cellular level which results in the assembly, arrangement of constituent parts, or disassembly of nuclear specks, a class of nuclear body in which splicing factors are localized. (Gene Ontology, GO_0035063))
EIF3D, EIF4G1, MIF4GD, NCBP1, NCBP2, SLBP (cap-dependent translational initiation)
EIF4G1 (regulation of mRNA cap binding)
MTIF2, MTIF3 (mitochondrial translational initiation; The process preceding formation of the peptide bond between the first two amino acids of a protein in a mitochondrion. This includes the formation of a complex of the ribosome, mRNA, and an initiation complex that contains the first aminoacyl-tRNA. (Gene Ontology, GO_0070124))
INTS1 (U2 snRNA 3'-end processing; Any process involved in forming the mature 3' end of a U2 snRNA molecule. (Gene Ontology, GO_0034474))
PLA2G10, PLA2G7 (platelet activating factor catabolic process)
ARHGAP44, SPTB, SYNPO (modification of postsynaptic structure)
ATP7A, HTR1A, RNF180, SULT1A2, SULT1B1 (phenol-containing compound metabolic process; The chemical reactions and pathways involving a phenol, any compound containing one or more hydroxyl groups directly attached to an aromatic carbon ring. (Gene Ontology, GO_0018958))
SMAD2 (paraxial mesoderm development; The process whose specific outcome is the progression of the paraxial mesoderm over time, from its formation to the mature structure. The paraxial mesoderm is the mesoderm located bilaterally adjacent to the notochord and neural tube. (Gene Ontology, GO_0048339))
ZPR1 (pre-mRNA catabolic process; The chemical reactions and pathways resulting in the breakdown of the unspliced pre-mRNA (pre-messenger RNA). (Gene Ontology, GO_1990261))
LDHD (lactate catabolic process)
CNGB1, SLC24A4 (olfactory nerve maturation)
ADCY3 (olfactory learning; Any process in an organism in which a relatively long-lasting adaptive behavioral change occurs in response to (repeated) exposure to an olfactory cue. (Gene Ontology, GO_0008355))
CPSF6, CPSF7, NUDT21, VIRMA (mRNA alternative polyadenylation)
CHMP6 (ESCRT complex assembly)
ACTN2, CARMIL1 (actin filament uncapping; The removal of capping protein from the end of actin filaments to free the ends for addition, exchange or removal of further actin subunits. (Gene Ontology, GO_0051695))
CDC42, CYFIP1, REST (modification of synaptic structure)
ENTPD5, GALT, UGP2 (UDP-glucose metabolic process; The chemical reactions and pathways involving UDP-glucose, uridinediphosphoglucose, a substance composed of glucose in glycosidic linkage with uridine diphosphate. (Gene Ontology, GO_0006011))
CDSN (regulation of cornification)
IL6, LIN28B, STAT3 (negative regulation of primary miRNA processing)
DMC1, RAD51 (DNA repair complex assembly)
ACADL (carnitine catabolic process; The chemical reactions and pathways resulting in the breakdown of carnitine (hydroxy-trimethyl aminobutyric acid), a compound that participates in the transfer of acyl groups across the inner mitochondrial membrane. (Gene Ontology, GO_0042413))
MRPL18, NPM1, PNPT1, TSC1, TST (rRNA transport; The directed movement of rRNA, ribosomal ribonucleic acid, into, out of or within a cell, or between cells, by means of some agent such as a transporter or pore. (Gene Ontology, GO_0051029))
CARD8 (CARD8 inflammasome complex assembly)
ERC1, ERC2, RAB3A (maintenance of presynaptic active zone structure; The process in which a neuronal cell maintains the organization and the arrangement of proteins at the active zone to ensure the fusion and dock of vesicles and the release of neurotransmitters. (Gene Ontology, GO_0048790))
TUT1, USB1 (U6 snRNA 3'-end processing; Any process involved in forming the mature 3' end of a U6 snRNA molecule. (Gene Ontology, GO_0034477))
